Relations of Homo sapiens CEMP1 in curated interaction databases, through Pathway Commons

CEMP1 interacts with FNDC3B (IntAct/BioGRID) [PMID 32296183]; PABPN1L (BioGRID) [PMID 33961781]; PITRM1 (BioGRID) [PMID 33961781]; PLXNC1 (BioGRID) [PMID 33961781]; VWC2L (IntAct/BioGRID) [PMID 32296183].